# ST-1535

Organism: Homo sapiens
Source: DGIdb

Targets (4):
- ADORA1 (adenosine A1 receptor): inhibitor; GuideToPharmacology
- ADORA2A (adenosine A2a receptor): inhibitor; ChEMBL, GuideToPharmacology
- ADORA2B (adenosine A2b receptor): inhibitor; GuideToPharmacology
- ADORA3 (adenosine A3 receptor): inhibitor; GuideToPharmacology
